Organism: Mus musculus
Source: Enrichr library MGI Mammalian Phenotype Level 4 2024
Set type: genes associated with a phenotype
Resource: http://www.informatics.jax.org/

Genes (272):
Lpp, Hmmr, Spag6, Alx3, Grm1, Astl, Pttg1, Nr2c2, Kdm5b, Cftr, Spta1, Igf2r, Lcn2, Pcsk4, Cep250, Kif18a, SIAH1, Tshr, Hmx3, Ncoa2, Galt, Prkaa1, Pax6, Fancc, Nlrp4e,
Slc12a2, Wwtr1, Nfia, Foxn1, Foxl2, Kit, Gas2, Tiparp, Cacna2d2, Pdgfb, Sycp2l, Drd2, Sat1, Nhlh2, Edaradd, Lgr4, Nr5a2, Arhgdia, Ubap2l, Krt8, Clcn1, Itgb3, F13a1, Wdr48, Acvr2a,
Ikbkg, E2f4, Tbx6, Foxo3, Postn, Ncoa6, Sirt1, Mark2, Sod1, Ap3d1, Dppa3, Pappa, Insm2, Dcn, Rad50, Safb, Wt1, Fmn2, Tbx3, Aqp4, Sycp3, Zbtb7b, Fgfr3, Tac2, Apaf1,
Mos, Ptger2, Slc13a1, Fancg, Ube3a, Dppa4, Bmp15, Il11ra1, Exosc10, Plcb1, Smad3, Tyrp1, Top3b, Lbr, Dmbx1, Abca1, Kcnj6, Nr2e1, Hsf2bp, Hoxa10, Tcl1, Clic4, Foxa2, Ovol1, Ezhip,
Abca2, KHDC3L, Cask, Nrarp, Tmco1, Per2, Slc7a7, Csf1, Mbtps1, Smarcad1, Clspn, Ptx3, Fshr, Nkx2-2, Gja1, Fanca, Efna5, Emc10, Kmt2c, Flna, Kmt2e, Mre11a, Sox17, Lmna, Hsd17b1,
Otc, H3-3A, Ptgs2, Myc, Agtpbp1, Trpc5, Ercc2, Slc30a1, Tmprss6, Slc6a6, Scai, Gata5, Nr1d1, Pank2, Tnfaip3, Fst, Ercc6l, PRDM7, Hsf2, Kpna7, Fzd1, Nos3, Dmd, Mgat2, Eif4h,
Strada, Sox3, Lepr, Nup107, Six6, Sp4, Grid2, Cdc14b, Kmt2b, Per1, Cdk6, Numbl, Zscan10, Polg, DEFB119, Ahr, Pla2g4a, CHRFAM7A, Olfm1, Sycp2, Nek1, Rxfp1, Tgif1, Gtf2i, Kmt2a,
Nr2f2, Timp1, Ambp, Adcyap1r1, Rit1, Zp1, Reln, Plg, THUMPD3-AS1, Sh2b1, Rad21l, Camk4, Vdr, Adcy3, Cul4a, Por, Tacr3, Adamts1, Vgf, Scaper, Aspm, Kitl, Prkce, Pcsk2, Chd7,
Tinagl1, Ubr2, Greb1, Pomgnt1, Nlrp2, Cables1, Cdc20, Usp1, Chst10, Rora, Sulf2, Oas1b, Nsmf, Gabbr1, Npm2, Trappc9, Herc2, Crybb2, Large1, Rad23b, Airn, Pde4d, Mecom, Acsl4, Nos1,
Lin28a, Grem2, Cpeb3, Esr2, Dido1, Tns1, Inha, Gpr3, Atp7b, Bmp4, Irs2, Sfrp4, Wnt3a, Ccs, Abcb4, Setx, Fus, Inhbb, Sirt6, Adcyap1, Rspo1, Cd9, Mafb, Pin1, Sult1e1,
Thra, Dmc1, Ank, Rspo2, Bcl2l1, Insl5, Scd1, Pi4k2a, Prl3d1, Asph, Gnrhr, Zfx, Cenpb, Tex19.1, Slc35c1, Ddc, Celf1, Nacc1, Cacna1a, Akap1, Wee2, Slc11a2

Gene list: Reduced Female Fertility MP:0001923
